microRNA set: ACAGGGA
Species: Mus musculus
Database: miEAA, miRBase Seed family mature

microRNAs (1):
- mmu-miR-6912-5p
